mitochondrion disassembly (GO:0061726)
Caenorhabditis elegans, WormEnrichr library GO Biological Process 2018

Set type: genes annotated to a Gene Ontology biological process

Genes (20):
- atg-2 (Autophagy-related protein 2)
- dct-1 (NIP3 homolog)
- atg-18 (Autophagy-related protein 18)
- atg-13 (Autophagy-related protein 13 homolog)
- atg-9 (Autophagy-related protein 9)
- atg-4.1 (Cysteine protease atg-4.1)
- pdr-1 (E3 ubiquitin-protein ligase parkin;RBR-type E3 ubiquitin transferase;Ubiquitin-like domain-containing protein)
- epg-6 (Ectopic P granules protein 6)
- fndc-1 (FUN14 domain-containing protein fndc-1)
- fis-2 (FIS1-related protein fis-2)
- atg-3 (Ubiquitin-like-conjugating enzyme ATG3)
- epg-7 (Autophagy-related protein 11 C-terminal domain-containing protein)
- lgg-2 (Protein lgg;Protein lgg-2)
- lgg-3 (Ubiquitin-like protein atg-12)
- pink-1 (Serine/threonine-protein kinase pink-1, mitochondrial)
- atg-5 (Autophagy-related protein 5)
- atg-7 (Ubiquitin-like modifier-activating enzyme ATG7)
- lgg-1 (Protein lgg-1)
- fis-1 (FIS1-related protein fis-1)
- ced-9 (Apoptosis regulator ced-9)
